# development phenotype

Organism: Caenorhabditis elegans
Source: WormBase phenotype annotations
Further genes annotated only to more specific terms: 6941

Variations in the progression of an integrated living unit (a cell, tissue, organ or organism) over time from an initial condition to a later condition compared to control animals.

Genes whose perturbation gives this phenotype (64):
- mum-3: (allele) WB:WBVar00241250
- sao-1 (GYF domain-containing protein;Suppressor of aph-1): (allele) WBPaper00040544
- par-4 (Serine/threonine-protein kinase par-4): (allele) WB:WBVar00088023
- glp-1 (glp-1/Notch intracellular domain): (RNAi) WBPaper00037618
- let-2 (Collagen alpha-2(IV) chain): (allele) WBPaper00053697
- tat-4 (Phospholipid-transporting ATPase): (RNAi) WBPaper00032240
- unc-62 (Homeobox protein unc-62): (RNAi) WBPaper00039832
- cdf-1 (Cation diffusion facilitator family protein 1;Zinc transporter 1): (allele) WBPaper00005255
- emc-6 (ER membrane protein complex subunit 6): (RNAi) WBPaper00042060
- K09H9.11 (ncRNA): (RNAi) WBPaper00031057
- rpl-4 (Large ribosomal subunit protein uL4): (RNAi) WBPaper00036244
- rpl-5 (Large ribosomal subunit protein uL18): (RNAi) WBPaper00036244
- dcr-1 (Death-promoting deoxyribonuclease): (RNAi) WBPaper00031057
- K09H9.7 (C2H2-type domain-containing protein): (RNAi) WBPaper00031057
- F01G12.t1 (tRNA-Glu): (RNAi) WBPaper00006388
- alh-6 (Aldehyde dehydrogenase domain-containing protein;L-glutamate gamma-semialdehyde dehydrogenase): (RNAi) WBPaper00042060
- emb-9 (Collagen alpha-1(IV) chain): (allele) WBPaper00053697
- eif-2alpha (Eukaryotic translation initiation factor 2 subunit 1): (allele) WBPaper00053567
- bpnt-1 (3'(2'),5'-bisphosphate nucleotidase 1): (allele) WBPaper00050111
- spon-1 (Spondin-1): (allele) WBPaper00053697
- rps-7 (Small ribosomal subunit protein eS7): (RNAi) WBPaper00036244
- rps-9 (Small ribosomal subunit protein uS4): (RNAi) WBPaper00036244
- gld-1 (Female germline-specific tumor suppressor gld-1): (RNAi) WBPaper00065209
- lag-1 (Suppressor of hairless protein homolog): (RNAi) WBPaper00037618
- hsp-90 (Heat shock protein 90): (RNAi) WBPaper00056545
- unc-52 (Basement membrane proteoglycan;Basement membrane-specific heparan sulfate proteoglycan core protein;Ig-like domain-containing protein): (allele) WBPaper00053697
- such-5: (allele) WBPaper00029006
- lin-14 (Protein lin-14): (allele) WB:WBVar00089589
- tat-3 (Phospholipid-transporting ATPase): (RNAi) WBPaper00032240
- src-1 (Tyrosine protein-kinase src-1): (RNAi) WBPaper00065557
- pxn-1 (Peroxidasin homolog pxn-1): (allele) WBPaper00037647
- perm-3 (ER membrane protein complex subunit 4): (RNAi) WBPaper00042060
- rpb-6 (putative DNA-directed RNA polymerases I, II, and III subunit RPABC2): (RNAi) WBPaper00036244
- rpb-5 (DNA-directed RNA polymerases I, II, and III subunit RPABC1): (RNAi) WBPaper00036244
- mum-2: (allele) WB:WBVar00241241
- vab-10 (Calponin-homology (CH) domain-containing protein;GAR domain-containing protein;Microtubule-actin cross-linking factor 1;Nesprin-1;Spectrin beta chain): (allele) WBPaper00053697
- rab-1 (RAB family): (RNAi) WBPaper00031857
- tat-5 (Phospholipid-transporting ATPase;putative phospholipid-transporting ATPase tat-5): (RNAi) WBPaper00032240
- rab-7 (Ras-related protein Rab-7a): (RNAi) WBPaper00031857
- dhc-1 (Dynein heavy chain, cytoplasmic): (allele) WBPaper00046100
- lin-23 (F-box domain-containing protein;F-box/WD repeat-containing protein lin-23): (allele) WB:WBVar00144379
- ama-1 (DNA-directed RNA polymerase II subunit RPB1): (RNAi) WBPaper00036244
- pps-1 (Sulfate adenylyltransferase): (RNAi) WBPaper00045573
- ZK177.14: (allele) WBPaper00037616
- fzy-1 (WD repeat-containing protein fzy-1): (allele) WBPaper00037616
- mum-1: (allele) WB:WBVar00241240
- let-805 (Fibronectin type-III domain-containing protein;SHOCT domain-containing protein): (allele) WBPaper00053697
- C36B1.14 (Cysteine-rich PDZ-binding protein): (RNAi) WBPaper00036244
- lin-12 (lin-12/Notch intracellular domain): (RNAi) WBPaper00037618
- tat-2 (Phospholipid-transporting ATPase): (RNAi) WBPaper00032240
- asd-2 (K Homology domain-containing protein;RNA-binding protein asd-2): (RNAi) WBPaper00031471
- mei-2 (Meiotic spindle formation protein 2): (allele) WB:WBVar00054497
- elo-5 (Long chain fatty acid elongase 5): (RNAi) WBPaper00024532
- sur-7 (SUppressor of activated let-60 Ras): (RNAi) WBPaper00006388
- emc-2 (ER membrane protein complex subunit 2): (RNAi) WBPaper00042060
- B0041.9 (ncRNA): (RNAi) WBPaper00036244
- vbh-1 (RNA helicase): (RNAi) WBPaper00031057
- mrpl-1 (39S ribosomal protein L1, mitochondrial): (RNAi) WBPaper00042060
- such-6: (allele) WBPaper00029006
- rpl-3 (Large ribosomal subunit protein uL3): (RNAi) WBPaper00036244
- emc-1 (ER membrane protein complex subunit 1;WD_REPEATS_REGION domain-containing protein): (RNAi) WBPaper00042060
- rpb-3 (DNA-directed RNA polymerase RpoA/D/Rpb3-type domain-containing protein): (RNAi) WBPaper00036244
- abtm-1 (ABC transmembrane type-1 domain-containing protein;Iron-sulfur clusters transporter ABCB7, mitochondrial): (RNAi) WBPaper00038292
- rps-2 (Small ribosomal subunit protein uS5): (RNAi) WBPaper00036244

Identifier: WBPhenotype:0000518
Synonyms: development abnormal; development variant
Parent terms: is a physiology phenotype
Child terms with annotated genes: pericellular component development variant (111); cell development variant (2446); organ system development variant (2660); organism development variant (6423)
